Organism: Mus musculus
Source: Mouse Genome Informatics, Mammalian Phenotype annotations of single-gene genotypes

Genes whose perturbation gives this phenotype (6):
- Bmp15 (bone morphogenetic protein 15): Bmp15<tm1Zuk>/Bmp15<tm1Zuk> PMID:11376106
- C1galt1 (core 1 synthase, glycoprotein-N-acetylgalactosamine 3-beta-galactosyltransferase, 1): C1galt1<tm1.2Rpmc>/C1galt1<tm1.2Rpmc> PMID:17374637
- Fads2 (fatty acid desaturase 2): Fads2<tm1Wst>/Fads2<tm1Wst> PMID:19172737
- Fetub (fetuin beta): Fetub<tm1Wja>/Fetub<tm1Wja> PMID:23562279
- Ybx2 (Y box protein 2): Ybx2<tm1Nbh>/Ybx2<tm1Nbh> PMID:15824319
- Zp1: Zp1<tm1Dean>/Zp1<tm1Dean> PMID:10433913

Further genes annotated to more specific terms (5):
- Ambp (alpha 1 microglobulin/bikunin precursor)
- Tbpl2 (TATA box binding protein like 2)
- Ubb (ubiquitin B)
- Zp3
- Zp2

Phenotype: abnormal zona pellucida morphology
any structural anomaly of the thick solid transparent outer membrane that surrounds the developing ovum and embryo prior to implantation
Identifier: MP:0003696
Parent terms: is a abnormal oocyte morphology
Child terms with annotated genes: absent zona pellucida (4); thin zona pellucida (5)
